Organism: Homo sapiens
Source: Gene Ontology annotations
Aspect: biological process
Evidence codes: IBA biological aspect of ancestor; ISS sequence or structural similarity

Genes annotated directly (5):
- CHRNB2 (cholinergic receptor nicotinic beta 2 subunit): involved in, ISS
- EPHB1 (EPH receptor B1): involved in, ISS
- KIFBP (kinesin family binding protein): involved in, IBA
- MYCBP2 (MYC binding protein 2): involved in, ISS
- SPTBN4 (spectrin beta, non-erythrocytic 4): acts upstream of or within, ISS | involved in, IBA

Further genes annotated to more specific terms (10):
- GLI2 (GLI family zinc finger 2)
- TSKU (tsukushi, small leucine rich proteoglycan)
- DRAXIN (dorsal inhibitory axon guidance protein)
- EPHA4 (EPH receptor A4)
- SLIT2 (slit guidance ligand 2)
- SCN1B (sodium voltage-gated channel beta subunit 1)
- PAFAH1B1 (platelet activating factor acetylhydrolase 1b regulatory subunit 1)
- SZT2 (SZT2 subunit of KICSTOR complex)
- NFIB (nuclear factor I B)
- C12orf57 (chromosome 12 open reading frame 57)

GO term: central nervous system projection neuron axonogenesis
Generation of a long process of a CNS neuron, that carries efferent (outgoing) action potentials from the cell body towards target cells in a different central nervous system region.
Identifier: GO:0021952
Parent terms: is a central nervous system neuron axonogenesis
Child terms with annotated genes: corpus callosum morphogenesis (3); corticospinal tract morphogenesis (3); anterior commissure morphogenesis (3); spinal cord ventral commissure morphogenesis (1)
